Organism: Homo sapiens
Source: GenCC gene-disease validity submissions

Genes (1):
- CTR9 (CTR9 component of Paf1/RNA polymerase II complex): moderate (autosomal dominant, ClinGen) PMID:15632063 PMID:20541477; moderate (autosomal dominant, G2P) PMID:35468861 PMID:35499524

Disease: CTR9-related neurodevelopmental disorder
Identifier: MONDO:1040006
